Organism: Homo sapiens
Source: Gene Ontology annotations
Aspect: biological process
Further genes annotated only to more specific terms: 426
Evidence codes: IBA biological aspect of ancestor; IDA direct assay; IEA electronic annotation; IMP mutant phenotype; ISS sequence or structural similarity; NAS non-traceable author statement; TAS traceable author statement

Genes annotated directly (52):
- AFAP1L2 (actin filament associated protein 1 like 2): involved in, IDA PMID:17412687; IBA
- ANAPC1 (anaphase promoting complex subunit 1): involved in, NAS PMID:15678131
- ANAPC10 (anaphase promoting complex subunit 10): involved in, NAS PMID:15678131
- ANAPC11 (anaphase promoting complex subunit 11): involved in, NAS PMID:15678131
- ANAPC13 (anaphase promoting complex subunit 13): involved in, NAS PMID:15678131
- ANAPC15 (anaphase promoting complex subunit 15): involved in, NAS PMID:15678131
- ANAPC16 (anaphase promoting complex subunit 16): involved in, NAS PMID:15678131
- ANAPC2 (anaphase promoting complex subunit 2): involved in, NAS PMID:15678131
- ANAPC4 (anaphase promoting complex subunit 4): involved in, NAS PMID:15678131
- ANAPC5 (anaphase promoting complex subunit 5): involved in, NAS PMID:15678131
- ANAPC7 (anaphase promoting complex subunit 7): involved in, NAS PMID:15678131
- ASAH2 (N-acylsphingosine amidohydrolase 2): involved in, IMP PMID:19345744
- BRD7 (bromodomain containing 7): involved in, IMP PMID:20228809
- CDC16: involved in, NAS PMID:15678131
- CDC20: involved in, NAS PMID:15678131
- CDC23: involved in, NAS PMID:15678131
- CDC26: involved in, NAS PMID:15678131; IBA
- CDC27: involved in, NAS PMID:15678131
- CDK2 (cyclin dependent kinase 2): involved in, TAS
- CUL1 (cullin 1): involved in, NAS PMID:36395886
- CYLD (CYLD lysine 63 deubiquitinase): involved in, IMP PMID:17495026; IBA
- DAPK3 (death associated protein kinase 3): involved in, IMP PMID:21487036
- DYNLT3 (dynein light chain Tctex-type 3): involved in, ISS; IEA
- FBXO5 (F-box protein 5): involved in, ISS; IEA
- FBXW7 (F-box and WD repeat domain containing 7): involved in, NAS PMID:36395886
- FOXM1 (forkhead box M1): involved in, IDA PMID:19160488; IBA
- FZR1: involved in, NAS PMID:15678131
- GMNN (geminin DNA replication inhibitor): involved in, IDA PMID:21543332
- HNRNPU (heterogeneous nuclear ribonucleoprotein U): involved in, IMP PMID:25986610
- INTS13 (integrator complex subunit 13): involved in, IMP PMID:15737938; IBA
- IQGAP1 (IQ motif containing GTPase activating protein 1): involved in, IMP PMID:20883816
- MAEA (macrophage erythroblast attacher, E3 ubiquitin ligase): involved in, NAS PMID:16510120
- MASTL (microtubule associated serine/threonine kinase like): involved in, TAS; IBA
- MCIDAS: involved in, IDA PMID:21543332; IMP PMID:21543332
- NEK6 (NIMA related kinase 6): involved in, TAS PMID:16280549
- NEK7 (NIMA related kinase 7): involved in, TAS PMID:17727698; IDA PMID:19941817
- NEK9 (NIMA related kinase 9): involved in, IDA PMID:19941817
- PIM1 (Pim-1 proto-oncogene, serine/threonine kinase): involved in, IBA; IEA
- PIM3 (Pim-3 proto-oncogene, serine/threonine kinase): involved in, IMP PMID:17270021; IBA; IEA
- PLK1 (polo like kinase 1): involved in, IMP PMID:17495026
- RB1 (RB transcriptional corepressor 1): involved in, IMP PMID:20551165
- RBX1 (ring-box 1): involved in, NAS PMID:36395886
- SDCBP (syndecan binding protein): involved in, IMP PMID:26539120
- SIK1 (salt inducible kinase 1): involved in, ISS; IEA
- SIRT1 (sirtuin 1): involved in, IDA PMID:15692560
- SKP1 (S-phase kinase associated protein 1): involved in, NAS PMID:36395886
- THAP1 (THAP domain containing 1): involved in, IMP PMID:17003378
- TMEM8B (transmembrane protein 8B): involved in, TAS PMID:15498789
- TP73 (tumor protein p73): acts upstream of or within, IMP PMID:18634800
- TTC28 (tetratricopeptide repeat domain 28): involved in, IMP PMID:23036704
- TTLL12 (tubulin tyrosine ligase like 12): involved in, IMP PMID:23251473
- ZNF268 (zinc finger protein 268): involved in, IMP PMID:23946776

Genes annotated directly: involved in, IBA (6):
- DLGAP5 (DLG associated protein 5)
- CDK5RAP3 (CDK5 regulatory subunit associated protein 3)
- YWHAE (tyrosine 3-monooxygenase/tryptophan 5-monooxygenase activation protein epsilon)
- RCC1 (regulator of chromosome condensation 1)
- RPRM (reprimo, TP53 dependent G2 arrest mediator homolog)
- PIM2 (Pim-2 proto-oncogene, serine/threonine kinase)

Genes annotated directly: involved in, IEA (4):
CDK10, CDKN1A, STOX1, XPC

Shown not to apply (3):
- RNF40 (ring finger protein 40): involved in, IMP PMID:19575011
- RNF20 (ring finger protein 20): involved in, IMP PMID:19575011
- CDK9 (cyclin dependent kinase 9): involved in, IMP PMID:19575011

Complexes and other annotated entities (5):
- SCF E3 ubiquitin ligase complex, FBXW7 variant: involved in, NAS PMID:36395886
- Anaphase-promoting complex, FRZ1 variant: involved in, NAS PMID:15678131
- Anaphase-promoting core complex: involved in, NAS PMID:15678131
- Anaphase-promoting complex, CDC20 variant: involved in, NAS PMID:15678131
- IDAS-Geminin complex: involved in, IDA PMID:21543332

GO term: regulation of mitotic cell cycle
Any process that modulates the rate or extent of progress through the mitotic cell cycle.
Identifier: GO:0007346
Synonyms: mitotic cell cycle modulation; mitotic cell cycle regulation; modulation of mitotic cell cycle progression; regulation of mitotic cell cycle progression; regulation of progression through mitotic cell cycle
Parent terms: is a regulation of cell cycle
Regulates: regulates mitotic cell cycle
Child terms with annotated genes: regulation of mitotic nuclear division (120); regulation of mitotic cell cycle, embryonic (3); negative regulation of mitotic cell cycle (208); positive regulation of mitotic cell cycle (117); regulation of mitotic cell cycle phase transition (346); regulation of mitotic cell cycle DNA replication (2); regulation of mitotic spindle checkpoint (33); regulation of mitotic DNA damage checkpoint (2)
